Disease: gingival fibromatosis
Species: Homo sapiens
Database: Rat Genome Database disease ontology annotations
Description: A gingival overgrowth characterized by benign, slowly progressive, nonhemorrhagic, fibrous enlargement of the oral masticatory mucosa.
Identifier: DOID:0060466
Synonyms: fibromatosis gingivae; gingival fibromatoses; hereditary gingival fibromatosis; hereditary gingival hyperplasia
Parent terms: is a gingival overgrowth; is a Mouth Abnormalities
Child terms with annotated genes: gingival fibromatosis 1 (2); gingival fibromatosis 6 (1); gingival fibromatosis 5 (1); Zimmerman Laband Syndrome (4); Generalized Hypertrichosis Terminalis, with or without Gingival Hyperplasia (1)
Evidence codes: IAGP association of genotype and phenotype; IDA direct assay

Genes annotated directly (5):
- ABCC9 (ATP binding cassette subfamily C member 9): IAGP from ClinVar PMID:22608503
- ANTXR2 (ANTXR cell adhesion molecule 2): IAGP from ClinVar
- DYNC2I1 (dynein 2 intermediate chain 1): IAGP from ClinVar PMID:25741868
- SOS1 (SOS Ras/Rac guanine nucleotide exchange factor 1): IDA PMID:11868160
- ZNF862 (zinc finger protein 862): IAGP from ClinVar PMID:25741868

Further genes annotated to more specific terms (6):
GALNT13, KCNH1, KCNN3, ATP6V1B2, ABCA5, REST
